Set: PRKCA
Species: Homo sapiens
Database: Harmonizome dataset Pathway Commons Protein-Protein Interactions
Description: protein kinase C, alpha. Protein kinase C (PKC) is a family of serine- and threonine-specific protein kinases that can be activated by calcium and the second messenger diacylglycerol. PKC family members phosphorylate a wide variety of protein targets and are known to be involved in diverse cellular signaling pathways. PKC family members also serve as major receptors for phorbol esters, a class of tumor promoters. Each member of the PKC family has a specific expression profile and is believed to play a distinct role in cells. The protein encoded by this gene is one of the PKC family members. This kinase has been reported to play roles in many different cellular processes, such as cell adhesion, cell transformation, cell cycle checkpoint, and cell volume control. Knockout studies in mice suggest that this kinase may be a fundamental regulator of cardiac contractility and Ca(2+) handling in myocytes. [provided by RefSeq, Jul 2008] (NCBI Entrez Gene Database, 5578)
Link: http://www.ncbi.nlm.nih.gov/gene/5578
Set type: interacting protein
Association: protein-protein associations from low-throughput or high-throughput protein-protein interaction data
Measurement: association by data aggregation

Genes (1247):
AAK1, ABCB1, ABCD3, ABL2, ACACA, ACIN1, ACO1, ACOT8, ACOX1, ACOX3, ACSL4, ACSS2, ACTA1, ACTA2, ACTB, ACTG1, ACTL6A, ACTN1, ACTN4, ACVR1, ACVR1B, ACVR2B, ADAM17, ADAM28, ADAP1,
ADCK1, ADCY5, ADD1, ADD2, ADD3, ADK, ADRA1B, AFAP1, AFF4, AGR2, AGRN, AHNAK, AHR, AIMP1, AIMP2, AKAP12, AKAP13, AKAP5, AKT1, ALB, ALDH3A2, ALDOA, ALPK3, ALYREF, ANAPC5,
ANAPC7, ANP32A, ANPEP, ANXA1, ANXA11, ANXA2, ANXA6, ANXA7, AP1B1, AP2A1, AP2B1, AP2M1, AP3S1, APLP2, APOB, AQP1, AQP4, AR, ARAF, ARCN1, ARF1, ARFGEF2, ARG1, ARHGAP1, ARHGAP35,
ARHGDIA, ARHGDIB, ARHGEF1, ARRB1, ASAH1, ATAD3B, ATF2, ATM, ATP1A1, ATP2A2, ATP2B1, ATP2B2, ATP2B3, ATP2B4, ATP5F1A, ATP5F1B, ATP5F1C, ATP6V1B2, ATP6V1H, ATR, AURKA, AURKB, AVPR1A, AVPR1B, AVPR2,
AZI2, BABAM2, BAG6, BCAP31, BCAR1, BCL2, BDKRB2, BEST1, BMP2K, BMPR1A, BNC1, BPNT1, BRAF, BRD3, BTG2, BTK, BZW1, BZW2, C11orf58, C1QBP, C2CD5, C5AR1, CABIN1, CACNA1A, CACNA1B,
CACNA1C, CACNA1D, CACNA1E, CACNA2D2, CACNA2D3, CACNB1, CACNB2, CACNB3, CACNB4, CACNG2, CACNG4, CAD, CALCOCO2, CALR, CAMK1D, CAMK2B, CAMK2D, CAMK2G, CAMKK2, CAND1, CAPG, CAPRIN1, CAPZA1, CAPZA2, CAPZB,
CASP3, CASR, CAT, CATSPER1, CATSPER2, CATSPER3, CATSPER4, CATSPERB, CATSPERD, CATSPERG, CAVIN1, CAVIN2, CBL, CBS, CCDC22, CCL11, CCNH, CCNT1, CCT2, CCT3, CCT4, CCT6A, CCT7, CD163, CD226,
CD247, CD3D, CD3E, CD3G, CD4, CD44, CD5, CD53, CD9, CDC42, CDC5L, CDK1, CDK12, CDK2, CDK3, CDK5, CDK7, CDK9, CDKN1A, CDKN2A, CES2, CFL1, CFLAR, CFTR, CHAT,
CHEK1, CHLSN, CHMP2A, CHRM1, CHRM2, CHRM3, CHRM4, CHRM5, CHUK, CISH, CKAP4, CLDN4, CLDN7, CLIC2, CLK1, CLTA, CLTC, CLTCL1, CNGA1, CNGA3, CNGB1, CNGB3, COASY, COG1, COG4,
COG6, COL8A1, COPA, COPB1, COPB2, COPE, COPG1, COPG2, COPS2, COPS3, COPS4, COPS5, COPS6, COPS7A, COPS7B, COPS8, COPZ1, COQ8A, CORO1B, CRADD, CREM, CRK, CSE1L, CSK, CSNK1A1,
CSNK1D, CSNK1E, CSNK1G3, CSNK2A1, CSNK2A2, CSNK2B, CTNNB1, CTNND1, CTPS1, CUL2, CUL3, CUL4A, CXCL10, CXCL11, CXCL13, CXCL9, CXCR3, CYBA, CYFIP1, CYP3A4, CYTH2, DAB2IP, DARS1, DCD, DCK,
DCLK3, DCTN2, DCTPP1, DDB1, DDI2, DDOST, DDR1, DDX20, DDX21, DDX5, DGKD, DGKZ, DHX15, DHX9, DLAT, DLG4, DLST, DLX3, DNAAF5, DNAJC10, DNAJC13, DNM1, DNM2, DOK1, DOK2,
DRG1, DSC1, DSG1, DSP, DST, DSTN, DTNB, DTYMK, DVL2, DYNC1H1, DYNC1I2, DYNC1LI1, DYNC1LI2, DYNLL1, DYRK1A, ECPAS, EDF1, EEA1, EEF1D, EEF1G, EEF2, EFHD2, EFTUD2, EGFR, EGLN2,
EHD1, EIF2AK1, EIF2AK4, EIF2S1, EIF2S3, EIF3A, EIF3B, EIF3C, EIF3D, EIF3E, EIF3F, EIF3G, EIF3H, EIF3I, EIF3J, EIF3L, EIF4E, EIF4EBP1, EIF4G1, EIF6, ELAVL1, ELMO1, EMD, ENO1, ENTPD5,
EP300, EPB41L2, EPHA7, EPHB1, EPHB2, EPHB4, EPPK1, EPRS1, ERBB2, ERBB3, ERBB4, ESYT1, EWSR1, EXOC4, EXOSC10, EZR, F11R, F3, FAM120A, FANCD2, FANCI, FAS, FASN, FBXO22, FBXO25,
FBXW7, FER, FFAR4, FGFR1, FGFR2, FGFR3, FGFR4, FIG4, FKBP1B, FLG2, FLII, FLNA, FLNB, FLNC, FNTB, FRAT1, FRS2, FRYL, FSCN1, FUBP1, FUS, FXYD1, FYN, FZD2, FZD4,
G3BP1, G6PD, GAB1, GAB2, GAB3, GABRB3, GABRG2, GABRR1, GABRR2, GAK, GANAB, GAPDH, GAPVD1, GCN1, GDI1, GEMIN4, GEMIN5, GFAP, GFPT1, GIPC1, GJA1, GJB1, GLI3, GLMN, GMFB,
GNA12, GNA15, GNAI1, GNAI2, GNAI3, GNAO1, GNAZ, GNB5, GNE, GNL3, GOLGA2, GOLGB1, GPA33, GPM6A, GPN1, GPRC5A, GPSM2, GRAMD1A, GRAP, GRIA1, GRIA2, GRIA3, GRIA4, GRIN1, GRIN2A,
GRIN2B, GRIN2C, GRIN2D, GRIN3A, GRIP1, GRIP2, GRK2, GRK7, GRM1, GRM5, GRM7, GRWD1, GSK3A, GSK3B, GSN, GSTA4, GSTP1, GTF2I, GYS1, H1-1, H1-2, H1-3, H1-4, H1-5, H1-6,
H2BC3, H3-4, H3C2, H4C6, HABP4, HACD3, HAND1, HAND2, HCK, HDAC1, HDAC6, HEBP1, HES1, HIPK1, HLA-DRA, HLA-DRB1, HMGA1, HMGA2, HMGB1, HMGN1, HMGN2, HNRNPA1, HNRNPA2B1, HNRNPA3, HNRNPAB,
HNRNPC, HNRNPD, HNRNPDL, HNRNPF, HNRNPH1, HNRNPK, HNRNPL, HNRNPM, HNRNPR, HNRNPU, HNRNPUL1, HNRNPUL2, HRAS, HRH1, HRNR, HSD17B4, HSP90AA1, HSP90AB1, HSP90B1, HSPA1B, HSPA4, HSPA5, HSPA8, HSPA9, HSPB1,
HSPB8, HSPD1, HSPH1, HTATSF1, HTR3A, HTR3B, HTR3C, HTR3D, HUWE1, IARS1, IBTK, IDS, IFNG, IFNGR1, IGF1, IGF2BP1, IGF2BP3, IKBKB, IKBKE, IKBKG, IL2RA, ILF2, ILF3, INPPL1, INSR,
IPO4, IPO5, IPO7, IQGAP1, IQGAP2, IQGAP3, ITGA6, ITGB1, ITGB2, ITGB4, ITPKA, ITPKB, ITPR1, ITPR2, ITPR3, JAK1, JAK2, JUP, KARS1, KCNA5, KCNAB2, KCNC4, KCNE1, KCNE3, KCNE4,
KCNH2, KCNJ1, KCNJ13, KCNJ4, KCNMA1, KCNQ2, KIF5B, KIR3DL1, KIT, KITLG, KLB, KLC4, KLF5, KNTC1, KPNB1, KRAS, KRT1, KRT10, KRT13, KRT14, KRT15, KRT16, KRT17, KRT18, KRT19,
KRT2, KRT20, KRT4, KRT5, KRT6A, KRT6B, KRT7, KRT73, KRT77, KRT78, KRT8, KRT80, KRT9, KTN1, L1CAM, LAMB2, LAP3, LARP1, LARP4B, LARS1, LASP1, LCK, LDHA, LEMD2, LEMD3,
LGALS3BP, LGALS4, LIMA1, LIMK1, LIMK2, LMNA, LMNB1, LNX1, LNX2, LRP1, LSM14A, LTN1, LYN, LYZ, MAP1B, MAP2K2, MAP3K11, MAP3K2, MAP3K3, MAP3K4, MAP4K2, MAP4K5, MAP7, MAPK1, MAPK14,
MAPK3, MAPK6, MAPK8, MAPK9, MAPKAP1, MAPT, MARCKS, MARK1, MARK2, MARK3, MARK4, MARS1, MATR3, MBD4, MBP, MCOLN1, MCOLN2, MCOLN3, MDN1, MELK, MET, MGMT, MINPP1, MLEC, MLLT1,
MLST8, MMP2, MNAT1, MRE11, MROH1, MSH6, MSN, MTOR, MTREX, MVB12A, MVP, MX1, MYBBP1A, MYH11, MYH14, MYH9, MYL12B, MYL6, MYL6B, MYL9, MYLK, MYO1B, MYO1C, MYO1E, MYO1F,
MYO6, MYOD1, NADSYN1, NAP1L1, NAT10, NCF1, NCF4, NCK2, NCKAP1, NCOR1, NEDD4, NEK11, NEK9, NF1, NFATC1, NFATC2, NFATC3, NFE2L2, NFKB1, NFKBIA, NHERF1, NIP7, NKX3-1, NLK, NMNAT1,
NONO, NOP2, NOS1, NOS3, NOX5, NOXA1, NOXO1, NPHS1, NPM1, NQO2, NR1H2, NR1H4, NR1I3, NR2F6, NRG1, NRGN, NSUN2, NTPCR, NTRK1, NUAK1, NUCLEOLIN, NUMA1, NUMB, OCLN, OGG1,
OLA1, OPRD1, ORAI1, OSBP, OXSR1, P2RX1, PA2G4, PABPC1, PABPC4, PAICS, PAK4, PAM, PATJ, PCBP1, PCNA, PDCD6, PDE3A, PDE4A, PDHA1, PDHB, PDIA3, PDIA4, PDLIM7, PDPK1, PDXK,
PEA15, PEBP1, PEBP4, PF4, PFKFB1, PFKFB2, PFKFB3, PFKL, PFKM, PFKP, PHB1, PHGDH, PICK1, PIGK, PIK3C2A, PIK3C2B, PIK3C3, PIK3CA, PIK3CB, PIK3CD, PIK3CG, PIK3R5, PIM1, PIP4K2C, PKM,
PKMYT1, PKN1, PKN2, PKN3, PLA2G4A, PLAU, PLCB1, PLCB3, PLCD3, PLCG1, PLCG2, PLD1, PLD2, PLEC, PLEK, PLEK2, PLIN3, PLK4, PLS1, POLB, POLR1A, POLR1C, PPARA, PPIA, PPIB,
PPL, PPP1R14A, PPP1R14B, PPP1R1A, PPP2R1A, PPP2R5A, PRDX1, PRKAA1, PRKAA2, PRKAB1, PRKAB2, PRKACA, PRKAG1, PRKAG2, PRKCB, PRKCD, PRKCE, PRKCQ, PRKCSH, PRKCZ, PRKD1, PRKD2, PRKD3, PRKDC, PRKG1,
PRMT1, PRPF19, PRPF4, PRPF6, PRPF8, PRPS2, PRR5, PSMA2, PSMA4, PSMA6, PSMA7, PSMB1, PSMB4, PSMC1, PSMC2, PSMC3, PSMC4, PSMC5, PSMC6, PSMD1, PSMD11, PSMD12, PSMD13, PSMD2, PSMD3,
PSMD4, PTBP1, PTER, PTGIR, PTK2, PTK2B, PTPN1, PTPN11, PTPN12, PTPN18, PTPN6, PUF60, PYGB, QARS, RAB10, RAB11A, RAB11B, RAB4A, RAB5B, RAB5C, RAB7A, RAC1, RAC2, RACK1, RAD50,
RAF1, RALB, RALBP1, RAN, RANBP2, RANGAP1, RARA, RARS1, RASA1, RASA2, RASA4, RASA4B, RASAL2, RBBP7, RBMX, RCC2, RELA, RET, RGS19, RGS2, RGS7, RGS9, RGS9BP, RHO, RHOA,
RHOB, RHOC, RICTOR, RIGI, RIPK1, RIPK2, RORA, RPL10, RPL10A, RPL11, RPL12, RPL13, RPL13A, RPL14, RPL15, RPL17, RPL18, RPL18A, RPL19, RPL22, RPL23, RPL23A, RPL24, RPL27, RPL27A,
RPL3, RPL30, RPL31, RPL35A, RPL37A, RPL4, RPL5, RPL6, RPL7, RPL7A, RPL8, RPLP0, RPLP1, RPN1, RPN2, RPS10, RPS11, RPS12, RPS13, RPS14, RPS15A, RPS16, RPS18, RPS19, RPS2,
RPS20, RPS21, RPS23, RPS24, RPS25, RPS26, RPS27, RPS28, RPS29, RPS3, RPS3A, RPS4X, RPS5, RPS6, RPS6KA1, RPS6KA2, RPS6KA3, RPS6KA4, RPS6KA6, RPS6KB2, RPS7, RPS8, RPS9, RPSA, RRAD,
RRBP1, RSU1, RUVBL1, RUVBL2, RXRA, RXRB, RXRG, RYR1, RYR2, RYR3, S100A8, S100A9, SACK1A, SACK1H, SACM1L, SCP2, SCRIB, SCTR, SDC2, SDC4, SEC16A, SEC23A, SELL, SEMG1, SEMG2,
SEPTIN2, SEPTIN7, SEPTIN9, SERBP1, SERPINB1, SERPINB12, SERPINB6, SET, SF3A1, SF3B1, SF3B2, SF3B3, SF3B4, SFN, SFPQ, SGPL1, SGTA, SH3BP2, SHC1, SHC2, SHC3, SIK2, SIK3, SLC18A2, SLC1A1,
SLC24A1, SLC24A2, SLC6A4, SLC6A9, SLK, SMARCA4, SMC2, SMC4, SMG1, SNAP23, SNAP25, SNRNP200, SNRNP40, SNRPA1, SNRPB2, SNRPD2, SNRPD3, SNRPE, SNX2, SOS1, SOS2, SPAG1, SPEG, SPHK1, SPHK2,
SPN, SPP1, SPR, SPTAN1, SPTBN1, SQSTM1, SRC, SRF, SRI, SRP14, SRP68, SRP72, SRP9, SRPK1, SRRM2, SSB, ST13P4, STARD10, STAT1, STAT2, STAT3, STAT4, STAT5A, STAT5B, STAT6,
STAU1, STIM1, STK10, STK16, STK3, STK33, STK4, STRAP, STRN3, STX4, STXBP1, STXBP3, SUB1, SUPT16H, SURF4, SYK, SYNCRIP, TACSTD2, TAGLN, TAGLN2, TALDO1, TANK, TAOK1, TAOK3, TBK1,
TBKBP1, TBXA2R, TCP1, TEC, TEP1, TERT, TESK2, TFG, TFRC, TGFBR1, TGM3, THOC2, THOC5, TIAM1, TKFC, TLN1, TMED10, TMED2, TMED9, TMEM94, TMPO, TMX1, TNFRSF14, TNIK, TNK1,
TNK2, TNNI3, TNNT2, TNP1, TNP2, TNPO1, TOP1, TOP2A, TP53, TP53BP1, TP53I3, TP73, TPCN1, TPCN2, TPM3, TPR, TPT1, TRADD, TRAF2, TRDN, TRIM28, TRIM29, TRIM41, TRPA1, TRPC1,
TRPC3, TRPC4, TRPC4AP, TRPC5, TRPC6, TRPC7, TRPM1, TRPM2, TRPM3, TRPM4, TRPM6, TRPM7, TRPM8, TRPV1, TRPV2, TRPV3, TRPV4, TRPV5, TRPV6, TRRAP, TTC39B, TTN, TUBA1B, TUBA1C, TUBA4A,
TUBB, TUBB3, TUBB4B, TWF1, TXN, TYK2, UBA1, UBA52, UBC, UBE2O, UBQLN1, UBXN1, ULK3, UNC45A, UPF1, UTRN, VAC14, VASP, VCL, VCP, VDR, VIM, VPS35, VSNL1, VTN,
WDR11, WEE1, WNT5A, XK, XPO1, XPO5, XPO7, XPOT, XRCC6, XRN2, YBEY, YBX1, YES1, YWHAB, YWHAE, YWHAG, YWHAH, YWHAQ, YWHAZ, ZAP70, ZNF326, ZW10
